USF3 (upstream transcription factor family member 3)
Homo sapiens, ChEA3 tissue library, liver

Content: genes co-expressed with the factor in samples of this tissue

Co-expressed genes (300):
NCOA2, SLC10A5, CCDC125, COBLL1, XRN1, AKAP9, ITPR2, PHC3, ABCA6, VWA8, SOX5, ZBTB20, PIK3R1, PSD3, BLTP3B, PHF3, SHPRH, FAM228B, A1CF, PDE3B, ATXN7, WFDC11, LCLAT1, MAP3K2, ADAMTSL3,
SORBS2, NHLRC2, KLF12, BAZ2B, ZNF507, UBR3, FBXL4, PURA, MAGI3, RP11-536C10.3, PIK3C2G, ZNF471, CNTLN, IQGAP2, INTU, RP4-682C21.2, CLN5, ABI2, TUT7, NDUFS1, FRK, PRSS48, BLTP1, GALR1, CARF,
CCDC144A, FGD4, RALGAPA1, CAPS2, PLEKHM3, RC3H1, B4GALNT2, POU5F2, FAM47E, MAST4, TMEM182, RP1-76C18.1, SCRN3, ZKSCAN1, RALGAPA2, RP11-203I2.2, INO80D, KANSL1L, EPPIN, LDLRAD4, RNF152, RP11-484L7.2, KIAA1328, AKAP6, KIAA0825,
RORA, YBX1P3, MPDZ, GOLGB1, CHD9, ZNF562, SH3D19, LRP6, GADL1, ZBTB37, TIGD1, BRWD1, ZFHX4, RPL7L1P10, ILF2P1, AR, RP11-455G16.1, SETD2, OLA1P3, NOPCHAP1, XPNPEP3, MARF1, ABCB11, MED13, AASS,
SETBP1, ADAM32, DNAH6, NFIA, WWP1, SORL1, RLIMP1, TET2, NF1, CCDC122, XYLB, ACKR4, RPL7P14, FYTTD1P1, ABCC9, INVS, DDI2, PPARGC1A, BICRAL, RP11-1113L8.6, FBXO15, PUS10, ZSCAN30, NEK4, SLC2A2,
DBT, NANOGP4, ABCA8, RPS2P44, RP11-74M13.4, AC008072.1, VPS13B, UBN2, KMT2C, DDX3P1, ASPA, UNC80, ZNF33A, CTC-281F24.3, HELB, MAB21L3, PDLIM1P4, BMP2KL, ANKAR, TAB2, SLC22A25, ANKRD20A19P, HNRNPA1P29, KCTD9P4, RPS4XP5,
NAALADL2, ZNF429, RP11-15J10.8, LYST, ARHGEF12, OMG, AL023806.1, MYO1B, ZNF37A, ZNF148, LPP, CYB5R4, CFAP69, MKLN1, STK33, ZNF280D, ATXN1, TTC7B, RP11-400G3.5, PPP1R12B, CNOT6L, NR5A2, KLHL24, CFAP57, TSHR,
AC003080.4, RP11-430H12.2, SLC1A2, ITSN2, AC008565.1, PLET1, LMBRD2, CREBRF, BRD10, KCTD9P5, SLC35D1, MSH3, VCPIP1, KYNU, CYP3A5, LONP2, RP11-677N16.1, MRTFB, TBCK, LATS1, CCDC144BP, NBEAL1, ACOX1, RP11-403E24.1, MON2,
MTCYBP23, RAPH1, FABP5P5, ATOSA, ENTPD5, ASXL2, F8, NPAP1, DOP1A, DICER1, RMND5A, ZNF782, HSPA8P19, RP11-925D8.3, ZNF493, ZYG11B, SF3A3P1, FNDC3A, RP11-737O24.3, RNF169, SULT1B1, TBC1D32, YTHDC2, SPG11, SRD5A1,
KCND3, REDIC1, AC023283.1, EHBP1, RICTOR, RP11-274B21.1, FGF13, SMARCE1P1, SEC24B, CYP4V2, CTD-2265D6.2, RAB11FIP1P1, FSIP2, SULT1C5P, MLLT10, EXPH5, NFX1, RPL31P20, NIPBL, DIAPH2, AC104058.1, TFPI, ARID4A, ZNF264, CPED1,
RP11-526A4.1, RP11-47I22.4, AC004945.1, AC079807.3, CPS1, CDK14, CHP2, ERVW-1, HIVEP1, ANKRD17, RP11-311B14.1, CTD-2339M3.1, CCDC30, SCAPER, PUM2, NFAT5, PPARA, BRAF, RP11-272L13.4, ANKUB1, THAP6, SLC30A10, STK3, ANKHD1, LEPR,
MBD5, BRD7P4, WDR7, SAR1B, TAS2R30, QRSL1P3, RANBP3L, MTND5P32, RP1-37M3.8, ABHD18, RREB1, SKINT1L, AL133247.3, ATXN3, CLMN, DENND11, ASTN2, DPYD, NNT, MTRNR2L8, CYP46A1, HTN3, C6, PPM1A, AKR1B15
